# SMN complex

Organism: Drosophila melanogaster
Source: Gene Ontology annotations
Aspect: cellular component
Evidence codes: IBA biological aspect of ancestor; IDA direct assay; IGI genetic interaction; IMP mutant phenotype; NAS non-traceable author statement

A protein complex that contains the survival motor neuron (SMN) protein and at least eight additional integral components, including the Gemin2-8 and Unrip proteins; the complex is found in the cytoplasm and in nuclear Gems, and is involved in spliceosomal snRNP assembly in the cytoplasm and in pre-mRNA splicing in the nucleus.

Genes annotated directly (8):
- Gem2 (Gemin 2): part of, IGI with Gem3 PMID:26098872; IDA PMID:30563832; NAS PMID:30563832; IBA
- Gem3 (Gemin 3): part of, IMP PMID:26098872; IDA PMID:30563832; NAS PMID:30563832; IBA
- Gem4b (Gemin 4b): part of, IDA PMID:30563832; NAS PMID:30563832
- Gem4c (Gemin 4c): part of, IDA PMID:30563832; NAS PMID:30563832
- Glos (Gaulos): part of, IDA PMID:30563832; NAS PMID:30563832
- rig (rigor mortis): part of, IGI with Gem3 PMID:26098872; IDA PMID:30563832; NAS PMID:30563832; IBA
- Smn (survival motor neuron): part of, IGI with Gem3 PMID:26098872; IDA PMID:30563832; NAS PMID:30563832
- wmd (wing morphogenesis defect): part of, IBA

Identifier: GO:0032797
Synonyms: SMN core complex; survival motor neuron complex
Parent terms: is a Sm-like protein family complex; part of SMN-Sm protein complex
